Relations of Homo sapiens GNAL in curated interaction databases, through Pathway Commons

GNAL interacts with AARSD1 (IntAct) [PMID 25036637]; ANLN (BioGRID) [PMID 31586073]; BABAM1 (IntAct/BioGRID) [PMID 19615732]; CBL (BioGRID) [PMID 36470425]; CD177 (IntAct) [PMID 21193407]; CHIA (IntAct/BioGRID) [PMID 26186194, 28514442, 33961781]; CHMP4B (BioGRID) [PMID 31586073]; CUL3 (BioGRID) [PMID 35563538]; ECT2 (BioGRID) [PMID 31586073]; FNDC5 (IntAct/BioGRID) [PMID 28514442, 33961781]; GNAS (IntAct/BioGRID) [PMID 26186194, 28514442, 33961781]; KIF20A (BioGRID) [PMID 31586073]; MAGED2 (IntAct/BioGRID) [PMID 28514442, 33961781]; METTL14 (BioGRID) [PMID 36597993]; MLF2 (IntAct) [PMID 25036637]; PRKN (BioGRID) [PMID 35256949]; PTGES3L-AARSD1 (IntAct) [PMID 25036637]; SNCA (BioGRID) [PMID 36634849]; SPATA2 (IntAct/BioGRID) [PMID 19615732]; TRIM25 (BioGRID) [PMID 29117863]; USP3 (IntAct/BioGRID) [PMID 19615732].